Disease: combined oxidative phosphorylation deficiency 4
Species: Mus musculus
Database: Alliance of Genome Resources disease annotations
Description: A combined oxidative phosphorylation deficiency that has material basis in homozygous or compound heterozygous mutation in the TUFM gene on chromosome 16p11.2.
Identifier: DOID:0111494
Synonyms: COMBINED OXIDATIVE PHOSPHORYLATION DEFECT TYPE 4; COXPD4; TUFM-RELATED CONDITION
Parent terms: is a autosomal recessive disease; is a combined oxidative phosphorylation deficiency
Evidence codes: IEA electronic annotation

Associated genes (1):
- Tufm (Tu translation elongation factor, mitochondrial): implicated via orthology, IEA based on TUFM (Hsa)
